GO term: regulation of animal organ morphogenesis
Species: Mus musculus
Database: Gene Ontology annotations
Description: Any process that modulates the frequency, rate or extent of animal organ morphogenesis.
Identifier: GO:2000027
Parent terms: is a regulation of anatomical structure morphogenesis
Regulates: regulates animal organ morphogenesis
Child terms with annotated genes: regulation of animal organ formation (32); regulation of polarized epithelial cell differentiation (1); regulation of odontogenesis (23); regulation of mesodermal cell fate specification (6); regulation of branching involved in salivary gland morphogenesis (11); regulation of branching involved in mammary gland duct morphogenesis (5); regulation of ureteric bud formation (4); regulation of establishment of planar polarity (9); regulation of branching involved in ureteric bud morphogenesis (24); positive regulation of animal organ morphogenesis (40); negative regulation of animal organ morphogenesis (3); regulation of otic vesicle morphogenesis (1); regulation of metanephric S-shaped body morphogenesis (1); regulation of metanephric comma-shaped body morphogenesis (1); regulation of heart morphogenesis (9)
Aspect: biological process
Evidence codes: IEA electronic annotation; IGI genetic interaction; IMP mutant phenotype

Genes annotated directly (2):
- Tbx1 (T-box 1): acts upstream of or within, IMP (regulates animal organ morphogenesis) PMID:17164259; IGI with Fgf8 (regulates animal organ morphogenesis) PMID:19389367; IMP (regulates animal organ morphogenesis) PMID:19389367
- Tgfb1 (transforming growth factor, beta 1): involved in, IEA

Further genes annotated to more specific terms (96):
- Sfrp5 (secreted frizzled-related sequence protein 5)
- Fgf2 (fibroblast growth factor 2)
- Dkk1 (dickkopf WNT signaling pathway inhibitor 1)
- Ar (androgen receptor)
- Gata3 (GATA binding protein 3)
- Hgf (hepatocyte growth factor)
- Wnt2b (wingless-type MMTV integration siteWNT)
- Lgr4 (leucine-rich repeat-containing G protein-coupled receptor 4)
- Bmpr1a (bone morphogenetic protein receptor, type 1A)
- Pax2 (paired box 2)
- Sapcd2 (suppressor APC domain containing 2)
- Fgf7 (fibroblast growth factor 7)
- Wnt3a (WNT family member 3A)
- Apc (APC, WNT signaling pathway regulator)
- Fgf3 (fibroblast growth factor 3)
- Hoxa11 (homeobox A11)
- Six1 (sine oculis-related homeobox 1)
- Cited2 (Cbp/p300-interacting transactivator, with Glu/Asp-rich carboxy-terminal domain, 2)
- Sall1 (spalt like transcription factor 1)
- Agtr1b (angiotensin II receptor, type 1b)
- Maged1 (MAGE family member D1)
- Sfrp1 (secreted frizzled-related protein 1)
- Rbpj (recombination signal binding protein for immunoglobulin kappa J region)
- Wnt10a (WNT family member 10A)
- Wnt5a (WNT family member 5A)
- Cd34 (CD34 antigen)
- Nog (noggin)
- Runx2 (runt related transcription factor 2)
- Gdnf (glial cell line derived neurotrophic factor)
- Edn1 (endothelin 1)
- Pdgfa (platelet derived growth factor, alpha)
- Wnt2 (WNT family member 2)
- Bmp4 (bone morphogenetic protein 4)
- Tacstd2 (tumor-associated calcium signal transducer 2)
- Six2 (sine oculis-related homeobox 2)
- Agt (angiotensinogen)
- Robo2 (roundabout guidance receptor 2)
- Apcdd1 (adenomatosis polyposis coli down-regulated 1)
- Ctnnb1 (catenin beta 1)
- Rspo2 (R-spondin 2)
- Dmrt3 (doublesex and mab-3 related transcription factor 3)
- Lhx1 (LIM homeobox protein 1)
- Snai2 (snail family zinc finger 2)
- Hoxd11 (homeobox D11)
- Csf1 (colony stimulating factor 1 (macrophage))
- Met (met proto-oncogene, receptor tyrosine kinase)
- Spry1 (sprouty RTK signaling antagonist 1)
- Agtr1a (angiotensin II receptor, type 1a)
- Smo (smoothened, frizzled class receptor)
- Dicer1 (dicer 1, ribonuclease type III)
- Wnt4 (WNT family member 4)
- Sox8 (SRY (sex determining region Y)-box 8)
- Mir875 (microRNA 875)
- Ift88 (intraflagellar transport 88)
- Grem1 (gremlin 1, DAN family BMP antagonist)
- Pkhd1 (polycystic kidney and hepatic disease 1)
- Fgf10 (fibroblast growth factor 10)
- Tnf (tumor necrosis factor)
- Wt1 (WT1 transcription factor)
- Jhy (junctional cadherin complex regulator)
- Spag6l (sperm associated antigen 6-like)
- Ntn4 (netrin 4)
- Ajap1 (adherens junction associated protein 1)
- Tnfrsf11b (tumor necrosis factor receptor superfamily, member 11b (osteoprotegerin))
- Ednra (endothelin receptor type A)
- Frs2 (fibroblast growth factor receptor substrate 2)
- Sp6 (trans-acting transcription factor 6)
- Stox1 (storkhead box 1)
- Cdh1 (cadherin 1)
- Pax9 (paired box 9)
- Sec24b (SEC24 homolog B, COPII coat complex component)
- Gata5 (GATA binding protein 5)
- Msx1 (msh homeobox 1)
- Hoxc11 (homeobox C11)
- Six4 (sine oculis-related homeobox 4)
- Btbd7 (BTB domain containing 7)
- Sulf1 (sulfatase 1)
- Sox9 (SRY (sex determining region Y)-box 9)
- Sfrp2 (secreted frizzled-related protein 2)
- Fgf8 (fibroblast growth factor 8)
- Fgf1 (fibroblast growth factor 1)
- Bmp2 (bone morphogenetic protein 2)
- Phb2 (prohibitin 2)
- Hoxb7 (homeobox B7)
- Fgfr4 (fibroblast growth factor receptor 4)
- Ngfr (nerve growth factor receptor (TNFR superfamily, member 16))
- Vangl2 (VANGL planar cell polarity 2)
- Etv5 (ets variant 5)
- Mesp1 (mesoderm posterior 1)
- Cav3 (caveolin 3)
- Vegfa (vascular endothelial growth factor A)
- Agtr2 (angiotensin II receptor, type 2)
- Bmp7 (bone morphogenetic protein 7)
- Fgfr1 (fibroblast growth factor receptor 1)
- Shh (sonic hedgehog signaling molecule)
- Robo1 (roundabout guidance receptor 1)
